# AP-2 adaptor complex binding

Organism: Rattus norvegicus
Source: Gene Ontology annotations
Aspect: molecular function
Evidence codes: IBA biological aspect of ancestor; IDA direct assay; IEA electronic annotation; IPI physical interaction; ISO sequence orthology; ISS sequence or structural similarity

Binding to an AP-2 adaptor complex. The AP-2 adaptor complex is a heterotetrameric AP-type membrane coat adaptor complex that consists of alpha, beta2, mu2 and sigma2 subunits and links clathrin to the membrane surface of a vesicle. In at least humans, the AP-2 complex can be heterogeneric due to the existence of multiple subunit isoforms encoded by different alpha genes (alphaA and alphaC).

Genes annotated directly (8):
- Aak1 (AP2 associated kinase 1): enables, IDA PMID:11877461; IBA; ISO
- Arrb1 (arrestin, beta 1): enables, IDA PMID:15728179
- Bmp2k (BMP-2 inducible kinase): enables, IBA
- Fcho1 (FCH and mu domain containing endocytic adaptor 1): enables, IEA; ISO
- Gabrb3 (gamma-aminobutyric acid type A receptor subunit beta 3): enables, IPI with Ap2m1 PMID:16192353
- Lmbrd1 (LMBR1 domain containing 1): enables, ISS; ISO
- Otof (otoferlin): enables, IBA; ISO
- Sidt2 (SID1 transmembrane family, member 2): enables, ISS; ISO

Genes annotated directly: enables, ISO (4):
- Dab2 (DAB adaptor protein 2)
- Tbc1d5 (TBC1 domain family, member 5)
- Ldlrap1 (low density lipoprotein receptor adaptor protein 1)
- Hip1 (huntingtin interacting protein 1)

Shown not to apply (1):
- Rab38 (RAB38, member RAS oncogene family): enables, ISO

Identifier: GO:0035612
Parent terms: is a protein-containing complex binding
